Curated Gene Ontology annotations of one organism
Evidence codes: EXP inferred from experiment; IEP expression pattern; ISS sequence or structural similarity

4-hydroxyproline epimerase activity (molecular function, GO:0047580)
- Rsph17029_3164 (4-hydroxyproline 2-epimerase): enables, EXP PMID:24980702

L-aspartate:2-oxoglutarate transaminase activity (molecular function, GO:0004069)
- Rsph17029_2422 (Aspartate/prephenate aminotransferase): enables, EXP PMID:24302739

L-glutamate:prephenate transaminase activity (molecular function, GO:0033854)
- Rsph17029_2422: enables, EXP PMID:24302739

glycerol kinase activity (molecular function, GO:0004370)
- glpK (Glycerol kinase): enables, ISS

malyl-CoA lyase activity (molecular function, GO:0050083)
- mcl1 (L-malyl-CoA/beta-methylmalyl-CoA lyase): enables, ISS

metal ion binding (molecular function, GO:0046872)
- mcl1: enables, ISS

bacterial-type flagellum basal body (cellular component, GO:0009425)
- flgB (Flagellar basal body rod protein FlgB): located in, ISS

SOS response (biological process, GO:0009432)
- recA (Protein RecA): involved in, IEP PMID:11917014

glycerol metabolic process (biological process, GO:0006071)
- glpK: involved in, ISS

Organism: Cereibacter sphaeroides ATCC 17029
